Muscular dystrophy limb-girdle type 2a
Homo sapiens, miEAA, MNDR precursor

microRNAs (77):
- hsa-let-7b
- hsa-let-7c
- hsa-let-7e
- hsa-let-7i
- hsa-mir-100
- hsa-mir-103a-1
- hsa-mir-106a
- hsa-mir-106b
- hsa-mir-107
- hsa-mir-10b
- hsa-mir-125a
- hsa-mir-126
- hsa-mir-130a
- hsa-mir-132
- hsa-mir-134
- hsa-mir-140
- hsa-mir-142
- hsa-mir-143
- hsa-mir-145
- hsa-mir-146a
- hsa-mir-146b
- hsa-mir-148a
- hsa-mir-151a
- hsa-mir-152
- hsa-mir-154
- hsa-mir-155
- hsa-mir-15a
- hsa-mir-16-1
- hsa-mir-17
- hsa-mir-181a-1
- hsa-mir-181b-1
- hsa-mir-186
- hsa-mir-18a
- hsa-mir-18b
- hsa-mir-192
- hsa-mir-195
- hsa-mir-197
- hsa-mir-199b
- hsa-mir-19a
- hsa-mir-19b-1
- hsa-mir-20a
- hsa-mir-20b
- hsa-mir-21
- hsa-mir-210
- hsa-mir-214
- hsa-mir-221
- hsa-mir-222
- hsa-mir-223
- hsa-mir-224
- hsa-mir-27a
- hsa-mir-28
- hsa-mir-299
- hsa-mir-30a
- hsa-mir-324
- hsa-mir-335
- hsa-mir-34a
- hsa-mir-362
- hsa-mir-376a-1
- hsa-mir-376c
- hsa-mir-379
- hsa-mir-381
- hsa-mir-382
- hsa-mir-432
- hsa-mir-452
- hsa-mir-455
- hsa-mir-485
- hsa-mir-487b
- hsa-mir-491
- hsa-mir-495
- hsa-mir-497
- hsa-mir-501
- hsa-mir-502
- hsa-mir-518c
- hsa-mir-542
- hsa-mir-93
- hsa-mir-99a
- hsa-mir-99b
